cap mesenchyme (part 1 of 2)
Mus musculus, Alliance of Genome Resources curated wild-type expression

Identifier: EMAPA:27621
Parent terms: is a urinary system mesenchyme; part of metanephros; part of metanephric mesenchyme; part of nephrogenic zone
Aspect: anatomical structure

Genes expressed here (1049):
- Pdgfra: (TS23, RNA in situ)
- Elf4: (TS23, RNA in situ)
- Rnf138: (TS23, RNA in situ)
- Myo10: (TS20, RNA in situ)
- Klf7: (TS23, RNA in situ)
- Rnf19a: (TS23, RNA in situ)
- Ctxn3: (TS21, RNA in situ)
- Csnk1a1: (TS23, RNA in situ)
- Ppp3ca: (TS23, RNA in situ)
- Tmem100: (TS27, RNA in situ); (TS27, RNA in situ) PMID:21963425; 2 more
- Erf: (TS23, RNA in situ)
- Hnrnpm: (TS23, RNA in situ)
- Smad5: (TS23, RNA in situ)
- Hbp1: (TS23, RNA in situ)
- Map4k2: (TS23, RNA in situ)
- Zranb2 (zinc finger, RAN-binding domain containing 2): (TS23, RNA in situ)
- Rnf32: (TS23, RNA in situ)
- Hltf: (TS24, immunohistochemistry) PMID:36130284; (TS23, RNA in situ); 1 more
- Hoxc6: (TS23, RNA in situ)
- Sp1: (TS23, RNA in situ)
- Hoxa10: (TS20, RNA in situ) PMID:21491542; (TS20, RNA in situ); 2 more
- Med14: (TS23, RNA in situ)
- Sin3b: (TS23, RNA in situ)
- Bcl2l11: (TS21, knock-in reporter) PMID:11709185; (TS22, knock-in reporter) PMID:11709185
- Zfp445: (TS23, RNA in situ)
- Znrf1: (TS23, RNA in situ)
- Zc3h3: (TS23, RNA in situ)
- Pkhd1l1: (TS23, RNA in situ)
- Ifngr2 (interferon gamma receptor 2): (TS23, RNA in situ)
- Zfp11: (TS23, RNA in situ)
- Mrps25 (mitochondrial ribosomal protein S25): (TS23, RNA in situ)
- Egln1: (TS23, RNA in situ)
- Hoxb9 (homeobox B9): (TS23, RNA in situ)
- Ovol2: (TS23, RNA in situ)
- Rbpj: (TS23, RNA in situ)
- Ptpro: (TS23, RNA in situ)
- Olig3: (TS23, RNA in situ)
- Bmper (BMP-binding endothelial regulator): (TS23, RNA in situ)
- Cacybp: (TS23, RNA in situ)
- Zfp326: (TS23, RNA in situ)
- Zscan20: (TS23, RNA in situ)
- Pygo1: (TS23, RNA in situ); (TS26, immunohistochemistry) PMID:17425782
- Arid3a: (TS23, RNA in situ)
- Bub1b: (TS23, RNA in situ)
- Ewsr1: (TS23, RNA in situ)
- Rcbtb1: (TS23, RNA in situ)
- Eya1: (TS19, immunohistochemistry) PMID:35178390; (TS19, RNA in situ) PMID:16018995; 11 more
- Tgif2 (TGFB-induced factor homeobox 2): (TS23, RNA in situ)
- Tgfbi: (TS23, RNA in situ)
- Arhgef12: (TS23, RNA in situ)
- Polr2m: (TS23, RNA in situ)
- Zfp207: (TS23, RNA in situ)
- Ccdc86: (TS23, RNA in situ)
- Grhl2 (grainyhead like transcription factor 2): (TS23, RNA in situ)
- Foxn4: (TS23, RNA in situ)
- Stat4: (TS23, RNA in situ)
- Arcn1: (TS23, RNA in situ)
- Med16: (TS23, RNA in situ)
- Cops6: (TS23, RNA in situ)
- Hmgn2: (TS23, RNA in situ)
- Irx4: (TS21, RNA in situ) PMID:11520674
- Crat: (TS23, RNA in situ)
- Gdnf: (TS20, RNA in situ) PMID:18358465; (TS22, RNA in situ) PMID:24440154
- Fzd1: (TS19, RNA in situ) PMID:30978219
- Srebf1: (TS23, RNA in situ)
- Fzd7: (TS19, RNA in situ) PMID:30978219
- Zfp760: (TS23, RNA in situ)
- Tlx1: (TS23, RNA in situ)
- Ppard: (TS23, RNA in situ)
- Smad7: (TS20, RNA in situ); (TS23, RNA in situ)
- Arid1a (AT-rich interaction domain 1A): (TS23, RNA in situ)
- Zbtb18: (TS23, RNA in situ)
- Mef2a: (TS23, RNA in situ)
- Atf4: (TS23, RNA in situ)
- Phf10: (TS23, RNA in situ)
- Max: (TS23, RNA in situ)
- Nhlh1: (TS23, RNA in situ)
- Cdh11: (TS23, RNA in situ) PMID:21491542; (TS20, RNA in situ); 2 more
- Kmt2a: (TS23, RNA in situ)
- Mgrn1 (mahogunin, ring finger 1): (TS23, RNA in situ)
- Lrp5: (TS23, RNA in situ) PMID:21267068
- Zfp606: (TS23, RNA in situ)
- Prkar2a: (TS23, RNA in situ)
- Mex3c: (TS23, RNA in situ)
- Tcf20: (TS23, RNA in situ)
- Creb3l3: (TS23, RNA in situ)
- Dcun1d4 (defective in cullin neddylation 1 domain containing 4): (TS23, RNA in situ)
- Foxa3: (TS23, RNA in situ)
- Map2k4: (TS23, RNA in situ)
- Crip1: (TS23, RNA in situ)
- Tead4: (TS23, RNA in situ)
- Jrk (JRK helix-turn-helix protein): (TS23, RNA in situ)
- Zfp566: (TS23, RNA in situ)
- Rnf34: (TS23, RNA in situ)
- Pias4: (TS23, RNA in situ)
- Fzd5: (TS19, RNA in situ) PMID:30978219
- Gnao1: (TS23, RNA in situ)
- Atf6b: (TS23, RNA in situ)
- Ascl2: (TS23, RNA in situ)
- Morc4: (TS23, RNA in situ)
- Dad1: (TS23, RNA in situ)
- Gmeb1: (TS23, RNA in situ)
- Trim24: (TS23, RNA in situ)
- Map2k7: (TS23, RNA in situ)
- Snapc5: (TS23, RNA in situ)
- Gsto1: (TS23, RNA in situ)
- Cacna2d2: (TS23, RNA in situ)
- Fzd4: (TS19, RNA in situ) PMID:30978219; (TS23, RNA in situ) PMID:21267068
- Dkk1: (TS23, RNA in situ) PMID:21267068
- Zbtb25: (TS23, RNA in situ)
- Klhl42: (TS23, RNA in situ)
- Ggnbp2: (TS23, RNA in situ)
- Deaf1: (TS23, RNA in situ)
- Sertad2: (TS23, RNA in situ)
- Edaradd: (TS23, RNA in situ)
- Crebbp: (TS23, RNA in situ)
- Asf1a (anti-silencing function 1A histone chaperone): (TS23, RNA in situ)
- Foxm1 (forkhead box M1): (TS23, RNA in situ)
- Afdn: (TS23, RNA in situ)
- Zmym5: (TS23, RNA in situ)
- Pcdh15: (TS23, RNA in situ) PMID:29449449; (TS27, RNA in situ) PMID:29449449
- Id3: (TS23, RNA in situ)
- Lypd1 (Ly6/Plaur domain containing 1): (TS23, RNA in situ) PMID:29449449; (TS27, RNA in situ) PMID:29449449
- Gtf2ird1: (TS23, RNA in situ)
- Zfp9: (TS23, RNA in situ)
- Rbm4: (TS23, RNA in situ)
- Mesp2: (TS23, RNA in situ)
- Rreb1: (TS23, RNA in situ)
- Irf2: (TS23, RNA in situ)
- Map3k4: (TS23, RNA in situ)
- Zfp142: (TS23, RNA in situ)
- Nr1h2 (nuclear receptor subfamily 1, group H, member 2): (TS23, RNA in situ)
- Mfap4: (TS21, RNA in situ); (TS23, RNA in situ); 1 more
- Col9a2: (TS23, RNA in situ) PMID:29449449; (TS27, RNA in situ) PMID:29449449
- Foxd1: (TS20, RNA in situ) PMID:9510020
- Rspo1: (TS27, RNA in situ) PMID:29449449; (TS23, RNA in situ) PMID:29449449; 1 more
- Med1: (TS23, RNA in situ)
- Bcl9: (TS23, RNA in situ) PMID:21267068
- Tnfrsf19: (TS27, RNA in situ) PMID:29449449; (TS23, RNA in situ) PMID:29449449
- Stat3: (TS23, RNA in situ)
- Epor: (TS23, RNA in situ)
- Zkscan6: (TS23, RNA in situ)
- Csnk2a2: (TS23, RNA in situ)
- Trp53rkb: (TS23, RNA in situ)
- Aph1a: (TS23, RNA in situ)
- Robo1: (TS23, RNA in situ)
- Cnot7: (TS23, RNA in situ)
- Bsx: (TS23, RNA in situ)
- Glmn: (TS23, RNA in situ)
- Usf1: (TS23, RNA in situ)
- Tigd5: (TS23, RNA in situ)
- Dpf1: (TS23, RNA in situ)
- Khsrp: (TS23, RNA in situ) PMID:21386911; (TS23, RNA in situ)
- Egr3: (TS23, RNA in situ)
- Rassf2: (TS23, RNA in situ)
- Zfp592: (TS23, RNA in situ)
- Ercc6: (TS23, RNA in situ)
- Zfp329: (TS23, RNA in situ)
- Pias3: (TS23, RNA in situ)
- Snw1: (TS23, RNA in situ)
- Nr2f6: (TS23, RNA in situ)
- Grb10: (TS23, RNA in situ)
- Fgf20: (TS23, RNA in situ); (TS23, RNA in situ) PMID:21386911
- Map3k12: (TS23, RNA in situ)
- Scx: (TS23, RNA in situ)
- Zfp668: (TS23, RNA in situ)
- Hnf1a: (TS23, RNA in situ)
- Col5a2: (TS23, RNA in situ)
- Sox13: (TS23, RNA in situ)
- Aldh1a2: (TS21, RNA in situ)
- Klf11: (TS23, RNA in situ)
- Phf3 (PHD finger protein 3): (TS23, RNA in situ)
- Hoxa9: (TS23, RNA in situ)
- Zmynd19: (TS23, RNA in situ)
- Casp4: (TS23, RNA in situ)
- Limk2: (TS23, RNA in situ)
- Cr1l: (TS23, RNA in situ)
- Sdcbp: (TS23, RNA in situ)
- H2-D1: (TS23, RNA in situ)
- Gpc6: (TS21, RNA in situ) PMID:10480909
- Vps72: (TS23, RNA in situ)
- Commd3: (TS23, RNA in situ)
- Foxd2: (TS20, RNA in situ) PMID:9510020
- Zfp653: (TS23, RNA in situ)
- Arrb1 (arrestin, beta 1): (TS23, RNA in situ)
- Prdm5: (TS23, RNA in situ)
- Zfp324: (TS23, RNA in situ)
- Bmpr1a: (TS23, RNA in situ)
- Acvr2a: (TS23, RNA in situ)
- Cited2 (Cbp/p300-interacting transactivator, with Glu/Asp-rich carboxy-terminal domain, 2): (TS27, RNA in situ)
- Lhx1: (TS20, RNA in situ) PMID:18358465
- Nr4a1 (nuclear receptor subfamily 4, group A, member 1): (TS23, RNA in situ)
- Eya4: (TS23, RNA in situ); (TS23, RNA in situ) PMID:21931791
- Dkk4: (TS23, RNA in situ) PMID:21267068
- Hivep3: (TS23, RNA in situ)
- Zmynd8: (TS23, RNA in situ)
- Ncoa2: (TS23, RNA in situ)
- Psmd14 (proteasome (prosome, macropain) 26S subunit, non-ATPase, 14): (TS23, RNA in situ)
- Flii: (TS23, RNA in situ)
- Hip1r: (TS23, RNA in situ) PMID:29449449; (TS27, RNA in situ) PMID:29449449
- Pex5: (TS23, RNA in situ)
- Zic4: (TS23, RNA in situ)
- Hoxd12 (homeobox D12): (TS23, RNA in situ)
- Zbtb22: (TS23, RNA in situ)
- Hmgn1: (TS23, RNA in situ)
- Slc32a1: (TS23, RNA in situ)
- Fzd10 (frizzled class receptor 10): (TS19, RNA in situ) PMID:30978219
- Rspo3 (R-spondin 3): (TS23, RNA in situ) PMID:21386911; (TS23, RNA in situ)
- Tomm22: (TS23, RNA in situ)
- Tbx21 (T-box 21): (TS23, RNA in situ)
- Rnf185 (ring finger protein 185): (TS23, RNA in situ)
- Dlx2: (TS23, RNA in situ)
- Zbtb1: (TS23, RNA in situ)
- Mtmr7: (TS23, RNA in situ)
- Ndrg2: (TS23, RNA in situ)
- Lmo1 (LIM domain only 1): (TS23, RNA in situ)
- Araf: (TS23, RNA in situ)
- Naip6: (TS23, RNA in situ)
- Yars1: (TS23, RNA in situ)
- Zmiz2: (TS23, RNA in situ)
- Zmat2: (TS23, RNA in situ)
- Pcgf3: (TS23, RNA in situ)
- Dcp1a: (TS23, RNA in situ)
- Etv4: (TS23, RNA in situ)
- Mta2: (TS23, RNA in situ)
- Zfp46: (TS23, RNA in situ)
- Calb1: (TS21, immunohistochemistry) PMID:18358465
- Lmo7: (TS23, RNA in situ)
- Rnf4: (TS23, RNA in situ)
- Lims1: (TS23, RNA in situ)
- Map7: (TS23, RNA in situ)
- Clock (clock circadian regulator): (TS23, RNA in situ)
- Suv39h1: (TS23, RNA in situ)
- Cdyl: (TS25, immunohistochemistry) PMID:36130284
- Hic2: (TS23, RNA in situ)
- Zfp521: (TS23, RNA in situ)
- Rnf41 (ring finger protein 41): (TS23, RNA in situ)
- Atf1: (TS23, RNA in situ)
- Mlxip: (TS23, RNA in situ)
- Zfyve27: (TS23, RNA in situ)
- Zfp36l1 (zinc finger protein 36, C3H type-like 1): (TS23, RNA in situ)
- Capn15: (TS23, RNA in situ)
- Zranb1: (TS23, RNA in situ)
- Sema3b: (TS23, RNA in situ)
- Cul5: (TS23, RNA in situ)
- Trip12: (TS23, RNA in situ)
- Klf16: (TS23, RNA in situ)
- Arnt (aryl hydrocarbon receptor nuclear translocator): (TS23, RNA in situ)
- Ing3: (TS23, RNA in situ)
- Akt2: (TS23, RNA in situ)
- Zfp382: (TS23, RNA in situ)
- Ablim1: (TS23, RNA in situ)
- Mapk12: (TS23, RNA in situ); (TS23, RNA in situ) PMID:18346943
- Irak1: (TS23, RNA in situ)
- Gm3134: (TS23, RNA in situ)
- Bmp7: (TS22, RNA in situ) PMID:8799147; (TS20, RNA in situ) PMID:8799147; 2 more
- Hoxd11: (TS23, RNA in situ)
- Uty (ubiquitously transcribed tetratricopeptide repeat containing, Y-linked): (TS23, RNA in situ)
- Vps26b: (TS23, RNA in situ)
- Gatad2b: (TS23, RNA in situ)
- Rxrb: (TS23, RNA in situ)
- Phf1: (TS23, RNA in situ)
- Bhlhe23: (TS23, RNA in situ)
- Grik5: (TS23, RNA in situ)
- E2f6: (TS23, RNA in situ)
- Zfp12: (TS23, RNA in situ)
- Trim8: (TS23, RNA in situ)
- Adrm1: (TS23, RNA in situ)
- Nisch: (TS23, RNA in situ)
- Mrps18b: (TS23, RNA in situ)
- Nfkb2: (TS23, RNA in situ)
- Smad3: (TS22, immunohistochemistry) PMID:23537899; (TS24, immunohistochemistry) PMID:23537899
- Tgfb1: (TS22, immunohistochemistry) PMID:23537899
- Fzd2: (TS19, RNA in situ) PMID:30978219
- Mbtps1: (TS23, RNA in situ)
- Birc2: (TS23, RNA in situ)
- Zfp146: (TS23, RNA in situ)
- Lmo2: (TS23, RNA in situ)
- Zfp740: (TS23, RNA in situ)
- Smad4: (TS23, RNA in situ)
- Eif3f: (TS23, RNA in situ)
- Tcf12: (TS23, RNA in situ)
- Asf1b: (TS23, RNA in situ)
- Cbl: (TS23, RNA in situ)
- Gabrd (gamma-aminobutyric acid (GABA) A receptor, subunit delta): (TS23, RNA in situ)
- Zfp574: (TS23, RNA in situ)
- Trim16: (TS23, RNA in situ)
- Casp7: (TS23, RNA in situ)
- Zfp629: (TS23, RNA in situ)
- Pbx2: (TS23, RNA in situ)
- Rabl3: (TS23, RNA in situ)
- Cux1: (TS21, RNA in situ) PMID:8840273; (TS23, RNA in situ)
- Hmg20a: (TS23, RNA in situ)
- Rab11b: (TS27, immunohistochemistry) PMID:27542690
- Cdc5l (cell division cycle 5-like): (TS23, RNA in situ)
- Zfp260: (TS23, RNA in situ)
- Nrbp1: (TS23, RNA in situ)
- Rbbp5 (retinoblastoma binding protein 5, histone lysine methyltransferase complex subunit): (TS23, RNA in situ)
- Timm10: (TS23, RNA in situ)
- Me2: (TS23, RNA in situ) PMID:21386911
- Ecd (ecdysoneless cell cycle regulator): (TS23, RNA in situ)
- Sall2: (TS23, RNA in situ)
- Zyx (zyxin): (TS23, RNA in situ)
- Nfyb: (TS23, RNA in situ)
- Zfp1: (TS23, RNA in situ)
- Smad2: (TS23, RNA in situ)
- Egr1 (early growth response 1): (TS23, RNA in situ)
- Sparc: (TS23, RNA in situ)
- Mapk1: (TS23, RNA in situ)
- Bmi1: (TS23, RNA in situ)
- Csrp1: (TS23, RNA in situ)
- Rnf7: (TS23, RNA in situ)
- Rnf26 (ring finger protein 26): (TS23, RNA in situ)
- Traf2: (TS23, RNA in situ)
- Ccl4 (C-C motif chemokine ligand 4): (TS23, RNA in situ)
- Jarid2: (TS23, RNA in situ)
- Creb3l2: (TS23, RNA in situ)
- Hoxa5: (TS23, RNA in situ)
- Mir9-2hg: (TS23, RNA in situ)
- Dido1: (TS23, RNA in situ)
- Kat6b: (TS23, RNA in situ)
- Mcrs1 (microspherule protein 1): (TS23, RNA in situ)
- Zfp937: (TS23, RNA in situ)
- Zfp60: (TS23, RNA in situ)
- Snf8 (SNF8, ESCRT-II complex subunit, homolog (S. cerevisiae)): (TS23, RNA in situ)
- Map4k1: (TS23, RNA in situ)
- Zbtb21: (TS23, RNA in situ)
- Pogz: (TS23, RNA in situ)
- Snap91 (synaptosomal-associated protein 91): (TS26, RNA in situ)
- Irx1: (TS21, RNA in situ) PMID:11520674
- Pcgf2: (TS23, RNA in situ)
- Unc5b (unc-5 netrin receptor B): (TS27, RNA in situ) PMID:29449449; (TS23, RNA in situ) PMID:29449449
- Tbx15: (TS23, RNA in situ)
- Gpr88: (TS23, RNA in situ)
- Zfr: (TS23, RNA in situ)
- Kat2a: (TS23, RNA in situ)
- Nfx1: (TS23, RNA in situ)
- Polr1h: (TS23, RNA in situ)
- Dmtf1: (TS23, RNA in situ)
- Kat2b: (TS23, RNA in situ)
- Phf19: (TS23, RNA in situ); (TS27, RNA in situ)
- Atf7: (TS23, RNA in situ)
- Pgrmc1: (TS23, RNA in situ)
- Zfp398: (TS23, RNA in situ)
- Zic1: (TS23, RNA in situ)
- Repin1: (TS23, RNA in situ)
- Ncoa1: (TS23, RNA in situ)
- Pou3f2 (POU domain, class 3, transcription factor 2): (TS23, RNA in situ)
- Kdelr1: (TS23, RNA in situ)
- Prrx1: (TS23, RNA in situ)
- Trim35 (tripartite motif-containing 35): (TS23, RNA in situ)
- Pbrm1: (TS23, RNA in situ)
- Ebf4: (TS23, RNA in situ)
- Tacc2: (TS23, RNA in situ)
- Pdgfc: (TS23, RNA in situ)
- Nxph1: (TS23, RNA in situ) PMID:19000842
- Onecut2: (TS23, RNA in situ)
- Zfp422 (zinc finger protein 422): (TS23, RNA in situ)
- Homez: (TS23, RNA in situ)
- Irf3: (TS23, RNA in situ)
- Tfap2d: (TS23, RNA in situ)
- Hoxc8: (TS23, RNA in situ)
- Stat5b: (TS23, RNA in situ)
- Zfp777: (TS23, RNA in situ)
- Serpinf1: (TS23, RNA in situ) PMID:29449449; (TS27, RNA in situ) PMID:29449449
- Hsf1: (TS23, RNA in situ)
- Elf2: (TS23, RNA in situ)
- Slc20a1: (TS23, RNA in situ)
- Meis2: (TS23, RNA in situ)
- Gna13: (TS23, RNA in situ)
- Onecut3: (TS23, RNA in situ)
- Prkci: (TS27, immunohistochemistry) PMID:27542690
- Git2: (TS23, RNA in situ)
- Chd7 (chromodomain helicase DNA binding protein 7): (TS20, RNA in situ) PMID:30277262; (TS22, RNA in situ) PMID:30277262
- Zfp316 (zinc finger protein 316): (TS23, RNA in situ)
- Nampt: (TS23, RNA in situ); (TS20, RNA in situ)
- Fgfrl1: (TS20, RNA in situ) PMID:22432025; (TS22, RNA in situ) PMID:22432025
- Tfrc: (TS23, RNA in situ) PMID:19154717; (TS23, RNA in situ); 2 more
- Gnb5: (TS23, RNA in situ)
- Kdm5c: (TS23, RNA in situ)
- Rbpms: (TS23, RNA in situ)
- Zfp24: (TS23, RNA in situ)
- Spryd4: (TS23, RNA in situ)
- Ttf1: (TS23, RNA in situ)
- Kdm4c: (TS23, RNA in situ)
- Spred1: (TS23, RNA in situ)
- Cers5: (TS23, RNA in situ)
- Morf4l1: (TS23, RNA in situ)
- Pax2 (paired box 2): (TS19, immunohistochemistry) PMID:28535371; (TS26, immunohistochemistry) PMID:32891193; 16 more
- Med6: (TS23, RNA in situ)
- Unc5c: (TS23, RNA in situ)
- Zbtb44: (TS23, RNA in situ)
- Bmal2: (TS23, RNA in situ)
- Osr1 (odd-skipped related transcription factor 1): (TS19, knock-in reporter) PMID:16790474; (TS20, RNA in situ) PMID:24550112; 2 more
- Tardbp: (TS23, RNA in situ)
- Sox30: (TS23, RNA in situ)
- Ppp1r14b: (TS23, RNA in situ)
- Cnot2: (TS23, RNA in situ)
- Zdhhc16: (TS23, RNA in situ)
- Pole3: (TS23, RNA in situ); (TS27, RNA in situ)
- Myc: (TS20, RNA in situ) PMID:24550112; (TS23, RNA in situ)
- Foxa1: (TS23, RNA in situ)
- Ring1: (TS23, RNA in situ)
- Hmgb1 (high mobility group box 1): (TS27, RNA in situ); (TS23, RNA in situ)
- Rnf2: (TS23, RNA in situ)
- Meox2: (TS25, RNA in situ); (TS23, RNA in situ) PMID:21963425; 3 more
- Trim37: (TS23, RNA in situ)
- Taf11 (TATA-box binding protein associated factor 11): (TS23, RNA in situ)
- Ctcf: (TS23, RNA in situ)
- Hmga2: (TS23, RNA in situ)
- Slc12a2: (TS23, RNA in situ) PMID:29449449; (TS27, RNA in situ) PMID:29449449
- Akna: (TS23, RNA in situ)
- Apc: (TS23, RNA in situ) PMID:21267068
- Sh3bgrl: (TS20, RNA in situ)
- Tcf7l1 (transcription factor 7 like 1 (T cell specific, HMG box)): (TS23, RNA in situ)
- Rnf220: (TS23, RNA in situ)
- Fhl3: (TS23, RNA in situ)
- Svopl: (TS23, RNA in situ)
- Ubr7: (TS23, RNA in situ)
- Zbtb4: (TS23, RNA in situ)
- Rem1: (TS23, RNA in situ) PMID:21386911; (TS23, RNA in situ)
- Tgif2lx1: (TS23, RNA in situ)
- Nsmaf: (TS23, RNA in situ)
- Vcan: (TS20, RNA in situ); (TS20, RNA in situ) PMID:21491542; 1 more
- Med4: (TS23, RNA in situ)
- Rnpc3: (TS23, RNA in situ)
- Jund: (TS23, RNA in situ)
- Phf14: (TS23, RNA in situ)
- Bcl11a: (TS23, RNA in situ)
- Rab1a: (TS23, RNA in situ)
- Fas: (TS23, RNA in situ)
- Gtf2i: (TS23, RNA in situ)
- Trim13: (TS23, RNA in situ)
- Nfyc: (TS23, RNA in situ)
- Thrap3: (TS23, RNA in situ)
- Tnfaip3: (TS23, RNA in situ)
- 4930529C04Rik: (TS23, RNA in situ)
- Cand1: (TS23, RNA in situ)
- Gopc: (TS21, RNA in situ)
- Taf15: (TS23, RNA in situ)
- Zfp212: (TS23, RNA in situ)
- Zfp219: (TS23, RNA in situ)
- Snapc2: (TS23, RNA in situ)
- Zfp449 (zinc finger protein 449): (TS23, RNA in situ)
- Amph: (TS22, immunohistochemistry) PMID:24440154; (TS26, RNA in situ)
- Raf1: (TS23, RNA in situ)
- Gm2381: (TS23, RNA in situ)
- Csf1r: (TS23, RNA in situ)
- E4f1: (TS23, RNA in situ)
- Brd7 (bromodomain containing 7): (TS23, RNA in situ)
- Ptch1: (TS27, RNA in situ); (TS23, RNA in situ)
- Hmgxb3: (TS23, RNA in situ)
- Cdh4: (TS23, RNA in situ)
- Klhl12: (TS23, RNA in situ)
- Bcl2 (B cell leukemia/lymphoma 2): (TS23, RNA in situ); (TS20, immunohistochemistry) PMID:8030757
- Rlf (rearranged L-myc fusion sequence): (TS23, RNA in situ)
- Nr2f2: (TS21, RNA in situ); (TS23, RNA in situ)
- Trim26: (TS23, RNA in situ)
- Adcy8: (TS23, RNA in situ)
- Foxj2: (TS23, RNA in situ)
- Ubox5: (TS23, RNA in situ)
- Zfp532: (TS23, RNA in situ)
- Trp53: (TS22, immunohistochemistry) PMID:24440154
- Ecel1: (TS23, RNA in situ) PMID:29449449; (TS27, RNA in situ) PMID:29449449
- Rybp: (TS23, RNA in situ)
- Zfp672: (TS23, RNA in situ)
- Disp1: (TS23, RNA in situ) PMID:19000842; (TS23, RNA in situ)
- Esrra: (TS23, RNA in situ)
- Dpf3: (TS23, RNA in situ)
- Nfya: (TS23, RNA in situ)
- Tbp (TATA box binding protein): (TS23, RNA in situ)
- Sharpin: (TS23, RNA in situ)
- Poldip2: (TS20, RNA in situ)
- Tbc1d8: (TS26, RNA in situ)
- Atrn: (TS23, RNA in situ)
- Evx1 (even-skipped homeobox 1): (TS23, RNA in situ)
- Tbx5: (TS23, RNA in situ)
- Kmt2c: (TS23, RNA in situ)
- Champ1: (TS23, RNA in situ)
- Dact1 (dishevelled-binding antagonist of beta-catenin 1): (TS23, RNA in situ)
- Rack1: (TS23, RNA in situ)
- Stmn2: (TS23, RNA in situ)
- Pml: (TS23, RNA in situ)
- Zfp3: (TS23, RNA in situ)
- Rfx1 (regulatory factor X, 1 (influences HLA class II expression)): (TS23, RNA in situ)
- Tfap4: (TS23, RNA in situ)
- Traf1: (TS27, RNA in situ); (TS23, RNA in situ)
- Ikbkg: (TS23, RNA in situ)
- Ssr3: (TS23, RNA in situ)
- Col23a1: (TS23, RNA in situ)
- Ferd3l: (TS23, RNA in situ)
- Zfp180: (TS23, RNA in situ)
- Lix1l: (TS23, RNA in situ)
- Zbtb40: (TS23, RNA in situ)
- Trim27: (TS23, RNA in situ)
- Rpsa: (TS23, RNA in situ)
- Stat2: (TS23, RNA in situ)
- Gli3: (TS23, RNA in situ)
- Sel1l: (TS23, RNA in situ)
- Rnf11: (TS23, RNA in situ)
- Birc5: (TS23, RNA in situ)
- Rnf24: (TS23, RNA in situ)
- Brpf1: (TS23, RNA in situ)
- Aldh7a1: (TS26, RNA in situ)
- Mknk2: (TS23, RNA in situ)
- Stard4: (TS23, RNA in situ)
- Fbxw11: (TS23, RNA in situ)
- C1qbp: (TS23, RNA in situ); (TS20, RNA in situ)
- Ehf: (TS23, RNA in situ)
- Zfp292: (TS23, RNA in situ)
- Trim32: (TS23, RNA in situ)
